Compounds and their targets, Probes & Drugs
Organism: Homo sapiens

(1R,2S)-N-Oleoylcyclopropanolamide: CNR1 (cellular pActivity 6.09); CNR2 (cellular pActivity 5.79); TRPV1 (cellular pActivity 6.75)
PD091781: CNR1 (cellular pActivity 6.1); CNR2 (cellular pActivity 5.89)
PD179257: CNR1 (cellular pActivity 6.12)
PD216754: CNR1 (cellular pActivity 6.12)
PD091180: CNR1 (cellular pActivity 6.13); CNR2 (cellular pActivity 7.79)
PD091182: CNR1 (cellular pActivity 6.16); CNR2 (cellular pActivity 8.03)
UR-144 N-(5-hydroxypentyl) metabolite: CNR1 (cellular pActivity 6.17); CNR2 (cellular pActivity 8.56)
cis-N-oleoylcyclopropanolamide: CNR1 (cellular pActivity 6.19); CNR2 (cellular pActivity 6.08); TRPV1 (cellular pActivity 6.12)
rac-trans-N-oleoylcyclopropanolamide: CNR1 (cellular pActivity 6.2); CNR2 (cellular pActivity 5.89); TRPV1 (cellular pActivity 7.56)
PD092321: CNR1 (cellular pActivity 6.21); CNR2 (cellular pActivity 6.1)
PD089768: CNR1 (cellular pActivity 6.25)
PD091647: CNR1 (cellular pActivity 6.25)
N-(3,3-Diphenyl)propyl-2-phenylacetamide: CNR1 (cellular pActivity 6.25)
PD092323: CNR1 (cellular pActivity 6.25); CNR2 (cellular pActivity 5.79)
PD091651: CNR1 (cellular pActivity 6.25); CNR2 (cellular pActivity 6.1)
PD091655: CNR1 (cellular pActivity 6.25); CNR2 (cellular pActivity 6.1)
PD091643: CNR1 (cellular pActivity 6.25); CNR2 (cellular pActivity 6.54)
PD232813: CNR1 (cellular pActivity 6.25); CNR2 (cellular pActivity 7.51)
PD092330: CNR1 (cellular pActivity 6.25); CNR2 (cellular pActivity 7.96)
PD089045: CNR1 (cellular pActivity 6.26); CNR2 (cellular pActivity 5.31)
PD089828: CNR1 (cellular pActivity 6.28)
PD091897: CNR1 (cellular pActivity 6.29)
PD174982: CNR1 (cellular pActivity 6.4)
PD089738: CNR1 (cellular pActivity 6.41)
PD092102: CNR1 (cellular pActivity 6.42)
PD092110: CNR1 (cellular pActivity 6.42); CNR2 (cellular pActivity 5.7)
PD090403: CNR1 (cellular pActivity 6.43); CNR2 (cellular pActivity 5.54)
PD242131: CNR1 (cellular pActivity 6.46)
PD089754: CNR1 (cellular pActivity 6.46); CNR2 (cellular pActivity 6.13)
PMID27215781-Compound-37: CNR1 (cellular pActivity 6.49); CNR2 (cellular pActivity 6.87)
PD232620: CNR1 (cellular pActivity 6.5)
BZO-POXIZID: CNR1 (cellular pActivity 6.5); CNR2 (cellular pActivity 6.62)
PD089758: CNR1 (cellular pActivity 6.51); CNR2 (cellular pActivity 5.89)
WAY-299649: CNR1 (cellular pActivity 6.54)
PD092317: CNR1 (cellular pActivity 6.54); CNR2 (cellular pActivity 7.55)
PD089838: CNR1 (cellular pActivity 6.56)
PD091895: CNR1 (cellular pActivity 6.56)
PD090153: CNR1 (cellular pActivity 6.58); CNR2 (cellular pActivity 5.96)
MDA 77: CNR1 (cellular pActivity 6.58); CNR2 (cellular pActivity 8.24)
PD090405: CNR1 (cellular pActivity 6.66)
